Experiment (factor, PMID, method, cell type, species): FOXO3 23340844 CHIPSEQ DLD1 HUMAN
Species: Homo sapiens
Database: ChEA3, literature ChIP-seq library
Content: genes bound by the factor in one published ChIP-seq study

Putative targets (647):
ABCC4, ABHD4, ABLIM1, ABR, ACSS1, ACTR3, ADAM19, ADD1, ADGRF1, ADGRG2, ADI1, ADIPOR2, AGAP3, AGFG2, AHNAK, AMIGO2, AMPD3, ANKRD1, ANKRD27, ANKRD28, ANKRD6, AP1S1, AP4E1, APLF, APOL2,
ARF6, ARHGAP32, ARHGAP42, ARHGEF18, ARID3B, ARIH1, ARL5B, ARRDC2, ARRDC4, ARSB, ASAH2, ASNSD1, ATG2B, ATP5PO, ATP6V0D2, ATR, AXIN2, B3GNT2, B4GALT1, BACH2, BAIAP3, BARX2, BAZ2A, BCAR3, BCL10,
BCL2L1, BCL2L11, BDH1, BDKRB2, BHLHE40, BICC1, BTBD8, BTC, CACNA1D, CAPN13, CAPN2, CAPZA2, CARM1, CASTOR3P, CAVIN2, CBLB, CBLL1, CBR3, CBS, CBX7, CCDC117, CCDC92, CCN1, CCN2, CCN5,
CCNI, CCNL1, CD28, CD2AP, CD69, CDC42EP4, CDH3, CDK3, CDON, CENPT, CEP120, CEPT1, CFAP100, CHD1, CKAP5, CLCA4, CLCNKB, CLDN4, CLMN, CLTB, CMIP, CMTM6, CMTM8, CNR2, COL2A1,
COPG1, COQ8A, COX7A2L, CPEB4, CPNE6, CREB3L4, CRIM1, CRYBG1, CRYBG3, CSGALNACT1, CSRP1, CTDSP2, CTNNBIP1, CTR9, CUL3, CUX1, CXCR4, CYP24A1, CYP27C1, DCTN6, DDI2, DDR1, DDX1, DDX52, DEDD2,
DEFA6, DENND1A, DENND3, DEPDC1B, DHCR24, DHCR7, DLEU2, DLG5, DMAC2L, DNAAF10, DNASE1, DNASE1L3, DPYSL2, DPYSL3, DUSP1, DUSP11, DUSP14, DUSP16, DUSP5, DYNC1H1, DZIP1L, ECHDC1, EDAR, EFHD2, EFNA1,
EHF, EIF1AY, EIF4A2, ELF3, ELOVL3, EML4, ENPP2, EPHA4, EPHB1, EPS8L2, EREG, ERI1, ERLIN1, ERN1, ERRFI1, ESYT1, ETS2, ETV6, EVI2B, EVL, EXOC6, EXT1, F2RL1, F3, FAF1,
FAM124B, FAM133B, FAM13C, FAM3D, FAM86C1P, FAM9C, FANCC, FEM1B, FGD6, FGF3, FHDC1, FKBP4, FLNB, FMN1, FMN2, FNBP1L, FNIP2, FOXJ2, FOXO1, FRYL, FURIN, FUZ, GABPB1-IT1, GARS1, GATA6,
GDF15, GLYATL3, GML, GMNN, GNA13, GOLIM4, GP9, GPR108, GPR153, GPR19, GPR6, GPRC5D, GRB7, GRHL3, H1-0, H3C6, HBP1, HDAC2, HDAC4, HDAC7, HEXIM2, HGD, HIGD1A, HIP1, HIVEP3,
HLA-DPB2, HMHB1, HNF4A, HNRNPF, HOXA3, HOXC6, HSF2BP, HSP90B3P, HSPB1, IER3, IFNGR1, IFT22, IL10, IL10RB, IL33, INCENP, INPP5F, INPPL1, IP6K1, IRS1, ISX, ITGA2, ITGA6, ITGB1, ITGB1BP1,
ITGB5, ITGB8, ITIH3, ITPRIP, JAG1, JMY, KBTBD3, KCNJ6, KCTD17, KDM1A, KDM3A, KDM4C, KIAA0232, KIAA0319L, KIAA1671, KIF13B, KIF14, KIF24, KIF5B, KIFC1, KLF17, KLF3, KLF4, KLF6, KLF9,
KLHDC7A, KLHL21, KLHL23, KLHL40, KLK3, KREMEN1, KRT1, LARP1B, LARP6, LARS2, LBH, LDHAL6B, LEP, LFNG, LGR5, LHFPL2, LINC-PINT, LINC00189, LINC03122, LIPG, LLPH, LMCD1, LMO3, LPGAT1, LRP11,
LRRC1, LRRC2, LSM4, MAFF, MAGI1, MAN2C1, MAP1LC3A, MAP1LC3B2, MAP2, MAP3K21, MAP7, MARF1, MARK1, MATCAP2, MBTPS1, MCHR1, MEF2C, MEPE, MESP1, MGLL, MICAL2, MINDY1, MINDY3, MIR1178, MIR1275,
MIR1293, MIR139, MIR2116, MIR2276, MIR29B1, MIR30D, MIR374B, MIR483, MIR554, MIR556, MIR561, MIR595, MIX23, MLKL, MMD, MMP15, MMP17, MPST, MPZL3, MRPL16, MRPL52, MRPS6, MX1, MYB, MYLIP,
MYMK, MYO18B, MYO3B, MYOZ2, NAA16, NAA20, NAB1, NADK, NCOA5, NCOR2, NCR2, NDUFS5, NEURL1, NEURL3, NFATC3, NIBAN1, NIBAN2, NKAIN1, NMBR, NOBOX, NR0B2, NR6A1, NRARP, NSMCE4A, NSRP1,
NTN1, NUDT5, NXN, OGA, OIT3, OPRD1, OSBPL8, PACSIN2, PADI3, PALM2AKAP2, PAPPA, PARP15, PCCB, PDE8A, PDGFRL, PDLIM5, PDP1, PDSS2, PEF1, PERP, PFDN1, PFKL, PGM2L1, PHACTR2, PHYHD1,
PHYHIP, PHYKPL, PIK3IP1, PIM1, PITX2, PLA2G1B, PLA2G2F, PLCB1, PLD1, PLEK2, PLEKHG3, PLEKHM1, PLXDC2, PM20D2, PNMA2, PNMA8A, PNPLA7, POC1A, POLB, POLE3, POM121L12, POMT2, PPA2, PPCDC, PPM1K,
PPP1R15B, PPP4R2, PRDM2, PRICKLE2, PRKACG, PRKCE, PRLR, PROM1, PROS1, PRR5, PSMB7, PTEN, PTPN13, PTPN14, PTPN3, PTPRK, PTPRM, PTPRR, PURG, PWP2, RAB31, RAB43, RAB4A, RALBP1, RALGDS,
RANBP3, RAPGEF6, RAPGEFL1, RASAL1, RASD1, RASGEF1A, RASSF10, RASSF6, RBL2, RBM17, RBM23, RBM47, RBMS2, REEP3, RERE, RETNLB, REXO2, RFTN2, RGPD3, RHEB, RHPN2, RICTOR, RIN2, RIOX2, RIPOR3,
RMND5A, RNF39, RPL22L1, RPS27L, RPS6KA5, RSF1, S100A10, S100P, S1PR1, S1PR4, SACK1F, SAMD13, SASH1, SCARA3, SCGB2B2, SCNN1A, SCNN1B, SCRN1, SCYL3, SECISBP2, SENP1, SERPINA11, SFTPD, SGPL1, SH3BP4,
SH3BP5L, SH3GLB1, SIAH2, SLAMF6, SLC1A1, SLC1A5, SLC25A1, SLC25A13, SLC25A30, SLC25A37, SLC25A45, SLC29A3, SLC2A12, SLC2A2, SLC2A8, SLC35F2, SLC38A11, SLC6A1, SLC6A2, SLC6A6, SLC8A3, SLFN5, SMAD4, SMNDC1, SMPDL3A,
SNAR-E, SNORA70D, SNORA70E, SNORD12, SNX25, SORL1, SOS1, SOX1, SP3, SPATA13, SPINK4, SPINT1, SPIRE1, SPRED2, SPTLC3, STARD10, STARD13, STK39, STON1-GTF2A1L, STXBP6, SULF2, SULT1C3, SUMO1P1, SUN5, SUPT3H,
SUSD1, SWAP70, SYF2, TANK, TAOK1, TASP1, TBC1D16, TBC1D17, TBC1D7, TBL1XR1, TBXT, TCAF1, TERF2IP, TES, TFAM, TGFBR3, THBS1, THRA, THUMPD2, TIAM1, TJP2, TLCD5, TM4SF1, TMC1, TMEM116,
TMEM127, TMEM140, TMEM14EP, TMEM156, TMEM200A, TMEM214, TMEM220, TMEM37, TMEM45B, TMEM94, TNFRSF11A, TNFSF18, TNFSF8, TPD52L1, TPP2, TRAK1, TRAM2, TRIM2, TRIM23, TRIM69, TRIP12, TRMT61A, TSC1, TSC22D1, TSN,
TSPAN15, TTC13, TTC39C, TTC8, TTLL2, TUT4, TWF1, TXNIP, UACA, UBASH3B, UBE2R2, UBL7, VDAC1, VEGFA, VOPP1, VPS18, VSIG10, VTI1A, WDR25, WSB1, XIAP, XPO6, XRCC5, XYLT1, YIPF4,
YPEL2, YTHDC1, YTHDC2, ZBED5, ZBTB10, ZCCHC2, ZDHHC7, ZFAND5, ZFHX3, ZFP36L2, ZNF169, ZNF266, ZNF311, ZNF331, ZNF33B, ZNF507, ZNF608, ZNF638, ZNF648, ZNF703, ZNF780A, ZNF79
